Set: NME4
Species: Homo sapiens
Database: Enrichr library BioPlex 2017
Set type: proteins that physically interact with the named protein or belong to its complex
Resource: http://bioplex.hms.harvard.edu/

Genes (16):
- TNFSF8 (TNF superfamily member 8)
- LRP1 (LDL receptor related protein 1)
- CPA5 (carboxypeptidase A5)
- VSIG4 (V-set and immunoglobulin domain containing 4)
- MMP26 (matrix metallopeptidase 26)
- CPA2 (carboxypeptidase A2)
- CD79A (CD79a molecule)
- DKK3 (dickkopf Wnt signaling pathway inhibitor 3)
- ITGB8 (integrin subunit beta 8)
- TSPYL6 (TSPY like 6)
- TPP1 (tripeptidyl peptidase 1)
- YBEY (ybeY metalloendoribonuclease)
- USP32 (ubiquitin specific peptidase 32)
- TMEM25 (transmembrane protein 25)
- NME3 (NME/NM23 nucleoside diphosphate kinase 3)
- GATC (glutamyl-tRNA amidotransferase subunit C)
